phospholipid biosynthetic process
Rattus norvegicus, Gene Ontology annotations

The chemical reactions and pathways resulting in the formation of a phospholipid, a lipid containing phosphoric acid as a mono- or diester.

Identifier: GO:0008654
Synonyms: phospholipid anabolism; phospholipid biosynthesis; phospholipid formation; phospholipid synthesis
Parent terms: is a phospholipid metabolic process; is a lipid biosynthetic process; is a organophosphate biosynthetic process
Child terms with annotated genes: dolichyl diphosphate biosynthetic process (2); sphinganine-1-phosphate biosynthetic process (1); sphingomyelin biosynthetic process (16); isopentenyl diphosphate biosynthetic process (11); geranyl diphosphate biosynthetic process (2); geranylgeranyl diphosphate biosynthetic process (9); dolichyl monophosphate biosynthetic process (8); trans, trans-farnesyl diphosphate biosynthetic process (2); glycerophospholipid biosynthetic process (145); dimethylallyl diphosphate biosynthetic process (5); dolichol phosphate mannose biosynthetic process (3); ceramide phosphoethanolamine biosynthetic process (1)
Aspect: biological process
Evidence codes: IDA direct assay; IEA electronic annotation; IMP mutant phenotype; ISO sequence orthology; ISS sequence or structural similarity

Genes annotated directly (10):
- Acsl6 (acyl-CoA synthetase long-chain family member 6): involved in, IMP PMID:15655248
- Fgf7 (fibroblast growth factor 7): involved in, IMP PMID:11316745
- Flvcr1 (FLVCR choline and heme transporter 1): involved in, IEA; ISO
- Hexb (hexosaminidase subunit beta): acts upstream of or within, ISO
- Lpcat1 (lysophosphatidylcholine acyltransferase 1): involved in, ISS; IEA; ISO
- Mboat1 (membrane bound glycerophospholipid O-acyltransferase 1): involved in, IEA; ISO
- Pld1 (phospholipase D1): acts upstream of or within, IMP PMID:18519738
- Ppard (peroxisome proliferator-activated receptor delta): involved in, IDA PMID:17148578
- Sh3glb1 (SH3 domain -containing GRB2-like endophilin B1): acts upstream of or within, ISO
- Tmem38b (transmembrane protein 38B): acts upstream of or within, ISO

Genes annotated directly: involved in, IEA (11):
- Chpt1 (choline phosphotransferase 1)
- Cdipt (CDP-diacylglycerol--inositol 3-phosphatidyltransferase)
- Pisd (phosphatidylserine decarboxylase)
- Selenoi (selenoprotein I)
- Isyna1 (inositol-3-phosphate synthase 1)
- Crls1 (cardiolipin synthase 1)
- Gpam (glycerol-3-phosphate acyltransferase, mitochondrial)
- Fitm1 (fat storage-inducing transmembrane protein 1)
- Agpat2 (1-acylglycerol-3-phosphate O-acyltransferase 2)
- Cept1 (choline/ethanolamine phosphotransferase 1)
- Agpat1 (1-acylglycerol-3-phosphate O-acyltransferase 1)

Genes annotated directly: involved in, ISO (4):
- Gpat3 (glycerol-3-phosphate acyltransferase 3)
- Pip5k1a (phosphatidylinositol-4-phosphate 5-kinase, type 1, alpha)
- Plaat3 (phospholipase A and acyltransferase 3)
- Pld6 (phospholipase D family, member 6)

Further genes annotated to more specific terms (165):
Abca8 Abhd5 Abhd8 Acat2 Agpat4 Ajuba Alox15 Apoa1 Apoa2 Arv1 Atg14 Atm Becn1 Cds1 Cds2 Cers1 Cers4 Cers5 Cert1 Chka Chkb Cln3 Cwh43 Degs1 Dgka
Dgkb Dgkd Dgke Dgkg Dgkh Dgki Dgkk Dgkq Dgkz Dhdds Dhrs7b Dhrsx Dolk Dpm1 Dpm2 Dpm3 Efr3b Etnk1 Etnk2 Fabp5 Far1 Fdps Fig4 Gdf1 Ggps1
Gpaa1 Gpat2 Gpat4 Gusb Hmgcr Hmgcs1 Hycc1 Idi1 Idi2l2 Impa1 Impa2 Inpp4a Inpp4b Inpp5e Inppl1 Ip6k1 Ip6k2 Ip6k3 Itpka Itpkb Itpkc Kdsr Lcat Liph Lipi
LOC102551575 LOC120097764 LOC134482866 Lpcat2 Lpcat3 Mboat7 Mppe1 Mtmr3 Mtmr4 Mvd Mvk Nus1 Osbp Pcyt1a Pcyt1b Pcyt2 Pemt Pgap2 Pgap3 Pgap4 Pgs1 Phka1 Pi4k2a Pi4k2b Pi4ka
Pi4kb Piga Pigb Pigc Pigf Pigg Pigh Pigl Pigm Pign Pigo Pigp Pigq Pigs Pigu Pigv Pigw Pigx Pigz Pik3c2a Pik3c2b Pik3c2g Pik3c3 Pik3ca Pik3cb
Pik3cd Pik3cg Pik3r1 Pik3r4 Pip4k2a Pip4k2b Pip4k2c Pip5k1b Pip5k1c Pip5kl1 Pitpnc1 Pitpnm2 Pla2g4a Pla2g4c Pla2g5 Plcg2 Pld2 Plscr1 Pmvk Pnpla3 Ptdss1 Ptdss2 Ptpmt1 Ptprq Sgms1
Sgms2 Sh3yl1 Slc30a5 Smg1 Sphk2 Sptlc1 Sptlc2 Sptssa Srd5a3 Tamm41 Tmem150a Ttc7b Uvrag Vac14 Vapa
